Organism: Nakaseomyces glabratus CBS 138
Source: Gene Ontology annotations
Aspect: biological process
Evidence codes: IEA electronic annotation

Genes annotated directly (1):
- CAGL0L00429g: acts upstream of or within, IEA

Further genes annotated to more specific terms (5):
SHM1, CAGL0M12188g, SHM2, CAGL0J03894g, GCV1

GO term: glycine metabolic process
The chemical reactions and pathways involving glycine, aminoethanoic acid.
Identifier: GO:0006544
Synonyms: glycine metabolism
Parent terms: is a proteinogenic amino acid metabolic process
Child terms with annotated genes: glycine biosynthetic process (3); glycine catabolic process (3)
